Sincalide
Homo sapiens, DSigDB

Evidence: PubChem bioassay activity

Targets (1):
- ESR1 (estrogen receptor 1): Potency 4.2163 uM; Ratio Potency (uM) 22.9916 uM; Potency 23.9145 uM
